Organism: Canis lupus familiaris
Source: Gene Ontology annotations
Aspect: biological process
Evidence codes: IEA electronic annotation

Genes annotated directly: involved in, IEA (4):
- ATM (ATM serine/threonine kinase)
- NIPBL (NIPBL cohesin loading factor)
- SFRP1 (secreted frizzled related protein 1)
- SFRP2 (secreted frizzled related protein 2)

GO term: cellular response to X-ray
Any process that results in a change in state or activity of a cell (in terms of movement, secretion, enzyme production, gene expression, etc.) as a result of X-ray radiation. An X-ray is a form of electromagnetic radiation with a wavelength in the range of 10 nanometers to 100 picometers (corresponding to frequencies in the range 30 PHz to 3 EHz).
Identifier: GO:0071481
Synonyms: cellular response to X-ray radiation stimulus
Parent terms: is a response to X-ray; is a cellular response to ionizing radiation
